Diffuse cerebral atrophy
Homo sapiens, Human Phenotype Ontology gene annotations

Diffuse unlocalised atrophy affecting the cerebrum.

Identifier: HP:0002506
Synonyms: Cerebral atrophy, diffuse
Parent terms: is a Cerebral atrophy

Genes with this phenotype in their diseases (59):
- RARS1 (arginyl-tRNA synthetase 1): RARS-related autosomal recessive hypomyelinating leukodystrophy (ORPHA:438114, occasional)
- COQ2 (coenzyme Q2, polyprenyltransferase): coenzyme Q10 deficiency, primary, 1 (OMIM:607426, 1/1)
- KARS1 (lysyl-tRNA synthetase 1): Early-onset progressive leukoencephalopathy-central nervous system calcification-deafness-visual impairment syndrome (ORPHA:3240, frequent)
- MOCS2 (molybdenum cofactor synthesis 2): sulfite oxidase deficiency due to molybdenum cofactor deficiency type B1 (OMIM:252160, 1/1)
- NEUROD2 (neuronal differentiation 2): Early infantile developmental and epileptic encephalopathy (ORPHA:1934, occasional)
- CTSF (cathepsin F): neuronal ceroid lipofuscinosis 13 (OMIM:615362, 4/4)
- PNKP (polynucleotide kinase 3'-phosphatase): Early infantile developmental and epileptic encephalopathy (ORPHA:1934, occasional)
- RHOBTB2 (Rho related BTB domain containing 2): Early infantile developmental and epileptic encephalopathy (ORPHA:1934, occasional)
- ERCC6 (ERCC excision repair 6, chromatin remodeling factor): cerebrooculofacioskeletal syndrome 1 (OMIM:214150, 1/3)
- JKAMP (JNK1/MAPK8 associated membrane protein): neurodevelopmental disorder with seizures and impaired intellectual and language development (OMIM:621533, 1/5)
- GRIN1 (glutamate ionotropic receptor NMDA type subunit 1): Early infantile developmental and epileptic encephalopathy (ORPHA:1934, occasional)
- GRIN2A (glutamate ionotropic receptor NMDA type subunit 2A): Early-onset epileptic encephalopathy and intellectual disability due to GRIN2A mutation (ORPHA:289266, occasional)
- GLB1 (galactosidase beta 1): GM1 gangliosidosis type 3 (OMIM:230650); GM1 gangliosidosis type 1 (ORPHA:79255, frequent)
- HSD17B10 (hydroxysteroid 17-beta dehydrogenase 10): HSD10 disease, infantile type (ORPHA:391428, occasional)
- DNM1L (dynamin 1L): DNM1L-related encephalopathy due to mitochondrial and peroxisomal fission defect (ORPHA:330050, occasional); encephalopathy, lethal, due to defective mitochondrial peroxisomal fission 1 (OMIM:614388, 1/1)
- CARS2 (cysteinyl-tRNA synthetase 2, mitochondrial): Combined oxidative phosphorylation defect type 27 (ORPHA:477774, frequent)
- SCN1B (sodium voltage-gated channel beta subunit 1): Early infantile developmental and epileptic encephalopathy (ORPHA:1934, occasional)
- COG5 (component of oligomeric golgi complex 5): COG5-CDG (ORPHA:263487, occasional)
- DMXL2 (Dmx like 2): Early infantile developmental and epileptic encephalopathy (ORPHA:1934, occasional)
- DHCR7 (7-dehydrocholesterol reductase): Smith-Lemli-Opitz syndrome (OMIM:270400, 2/55)
- HTRA1 (HtrA serine peptidase 1): Cerebral autosomal recessive arteriopathy-subcortical infarcts-leukoencephalopathy (ORPHA:199354, occasional)
- TIAM1 (TIAM Rac1 associated GEF 1): neurodevelopmental disorder with language delay and seizures (OMIM:619908, 1/3)
- GNAO1 (G protein subunit alpha o1): Early infantile developmental and epileptic encephalopathy (ORPHA:1934, occasional)
- LGI1 (leucine rich glioma inactivated 1): Early infantile developmental and epileptic encephalopathy (ORPHA:1934, occasional)
- DNM1 (dynamin 1): developmental and epileptic encephalopathy, 31A (OMIM:616346, 2/5)
- ARX (aristaless related homeobox): Early infantile developmental and epileptic encephalopathy (ORPHA:1934, occasional)
- CACNA1E (calcium voltage-gated channel subunit alpha1 E): Early infantile developmental and epileptic encephalopathy (ORPHA:1934, occasional)
- PMPCA (peptidase, mitochondrial processing subunit alpha): Autosomal recessive cerebelloparenchymal disorder type 3 (ORPHA:1170, frequent)
- MED17 (mediator complex subunit 17): infantile cerebral and cerebellar atrophy with postnatal progressive microcephaly (OMIM:613668, 5/5)
- PIGP (phosphatidylinositol glycan anchor biosynthesis class P): Early infantile developmental and epileptic encephalopathy (ORPHA:1934, occasional)
- GRM7 (glutamate metabotropic receptor 7): Early infantile developmental and epileptic encephalopathy (ORPHA:1934, occasional)
- TBC1D24 (TBC1 domain family member 24): Progressive myoclonic epilepsy with dystonia (ORPHA:352596, occasional)
- SLC25A22 (solute carrier family 25 member 22): Early infantile developmental and epileptic encephalopathy (ORPHA:1934, occasional)
- TBCD (tubulin folding cofactor D): early-onset progressive diffuse brain atrophy-microcephaly-muscle weakness-optic atrophy syndrome (OMIM:617193)
- SIK1 (salt inducible kinase 1): Early infantile developmental and epileptic encephalopathy (ORPHA:1934, occasional)
- SLC32A1 (solute carrier family 32 member 1): Early infantile developmental and epileptic encephalopathy (ORPHA:1934, occasional)
- TRIM8 (tripartite motif containing 8): Early infantile developmental and epileptic encephalopathy (ORPHA:1934, occasional)
- APTX (aprataxin): coenzyme Q10 deficiency, primary, 1 (OMIM:607426, 1/1)
- PRKAR1B (protein kinase cAMP-dependent type I regulatory subunit beta): PRKAR1B-related neurodegenerative dementia with intermediate filaments (ORPHA:412066, frequent)
- DCDC2 (doublecortin domain containing 2): Senior-Boichis syndrome (ORPHA:84081, occasional)
- FARS2 (phenylalanyl-tRNA synthetase 2, mitochondrial): combined oxidative phosphorylation defect type 14 (OMIM:614946, 1/1)
- TMEM67 (transmembrane protein 67): Senior-Boichis syndrome (ORPHA:84081, occasional)
- CASK (calcium/calmodulin dependent serine protein kinase): Early infantile developmental and epileptic encephalopathy (ORPHA:1934, occasional)
- ATP6AP2 (ATPase H+ transporting accessory protein 2): X-linked parkinsonism-spasticity syndrome (ORPHA:363654, occasional)
- VPS16 (VPS16 core subunit of CORVET and HOPS complexes): dystonia 30 (OMIM:619291, 4/19)
- PIGQ (phosphatidylinositol glycan anchor biosynthesis class Q): Early infantile developmental and epileptic encephalopathy (ORPHA:1934, occasional)
- PSAP (prosaposin): Infantile Krabbe disease (ORPHA:206436, occasional)
- ATP13A2 (ATPase cation transporting 13A2): CLN12 disease (ORPHA:314632, frequent)
- GALC (galactosylceramidase): Infantile Krabbe disease (ORPHA:206436, occasional); Krabbe disease (OMIM:245200)
- UQCRC1 (ubiquinol-cytochrome c reductase core protein 1): parkinsonism with polyneuropathy (OMIM:619279, 3/5)
- KCNA1 (potassium voltage-gated channel subfamily A member 1): Early infantile developmental and epileptic encephalopathy (ORPHA:1934, occasional)
- WARS2 (tryptophanyl tRNA synthetase 2, mitochondrial): neurodevelopmental disorder, mitochondrial, with abnormal movements and lactic acidosis, with or without seizures (OMIM:617710, 1/1)
- COG2 (component of oligomeric golgi complex 2): congenital disorder of glycosylation, type IIq (OMIM:617395, 1/1); COG2-CDG (ORPHA:435934, frequent)
- SCN2A (sodium voltage-gated channel alpha subunit 2): Early infantile developmental and epileptic encephalopathy (ORPHA:1934, occasional)
- CDKL5 (cyclin dependent kinase like 5): Early infantile developmental and epileptic encephalopathy (ORPHA:1934, occasional)
- FMR1 (fragile X messenger ribonucleoprotein 1): fragile X-associated tremor/ataxia syndrome (OMIM:300623)
- FDXR (ferredoxin reductase): multiple mitochondrial dysfunctions syndrome 9B (OMIM:620887, 1/1); Optic atrophy-ataxia-peripheral neuropathy-global developmental delay syndrome (ORPHA:543470, occasional)
- TBP (TATA-box binding protein): spinocerebellar ataxia type 17 (OMIM:607136)
- BTD (biotinidase): biotinidase deficiency (OMIM:253260)
